ZNF777 (Homo sapiens): relations recorded in MSigDB transcription factor motif sets

ZNF777 has its expression controlled by HNF4A; HSF1; HSF2; PAX4; REPIN1; SPI1.